Cardioembolic Stroke
Homo sapiens, Harmonizome dataset DisGeNET Gene-Disease Associations

Link: https://www.disgenet.org/browser/0/1/0/C1531624
Set type: disease
Association: gene-disease associations curated from genetic association studies
Measurement: genetic association by data aggregation from genome-wide association and other genetic association studies

Genes (37):
CRP, SERPINE1, TNF, PITX2, NPPA, GGT1, TNFSF12, FGB, HDAC9, GGTLC3, NOS3, ABCA1, VWF, PLAT, TRPV3, KALRN, ZFHX3, KCNJ13, CD46, LEP, ALB, SCARA5, CAV2, HK1, TXN,
PDE4D, RGS7, MTHFR, ABO, FOS, MMP8, MMP9, CCL2, PANX1, PHACTR1, JAK2, NEURL1
